extrinsic component of presynaptic membrane
Homo sapiens, Harmonizome dataset SynGO Synaptic Gene Annotations

Set type: biological term
Association: gene-biological terms associations from curated gene annotations
Measurement: association by literature curation

Genes (8):
- C1QA (complement C1q A chain)
- C1QB (complement C1q B chain)
- C1QC (complement C1q C chain)
- CTNNA2 (catenin alpha 2)
- CYTH1 (cytohesin 1)
- SNAP25 (synaptosome associated protein 25)
- STXBP1 (syntaxin binding protein 1)
- STXBP5 (syntaxin binding protein 5)
